cilium assembly
Danio rerio, FishEnrichr library Phenotype GeneRIF

Set type: genes linked to the term through PubMed papers that mention both

Genes (11):
bbs4, cep131, cfap53, clrn1, dzank1, ehd1b, ehd3, mkks, ninl, ruvbl1, smarcc1a
